Organism: Homo sapiens
Source: Rat Genome Database disease ontology annotations
Evidence codes: IAGP association of genotype and phenotype

Genes annotated directly (1):
- CSTB (cystatin B): IAGP from OMIM

Disease: progressive myoclonus epilepsy 1A
An Unverricht-Lundborg syndrome that has material basis in homozygous or compound heterozygous in the CSTB gene on chromosome 21q22.3.
Identifier: DOID:0111452
Synonyms: EPM1A
Parent terms: is a autosomal recessive disease; is a Unverricht-Lundborg syndrome
